HEYA8
Homo sapiens, Harmonizome dataset CCLE Cell Line Gene Mutation Profiles

cell line derived from ovary (Cancer Cell Line Encyclopedia)

Set type: cell line
Association: gene-cell line associations by mutation of gene in cell line
Measurement: gene mutation by hybrid capture sequencing

Genes (81):
ADAM28 ADGRG4 AKAP12 ALPK2 BCL3 BRAF CAMK2A CARD10 CDK11B CEP43 CHD1 CHD9 CHIC2 CLTCL1 CSMD3 DACH1 DLL1 EDN1 EPHA3 EPHA6 ETV1 FGF1 FGF20 FGFR4 FLI1
FMN2 GRIA3 GUCY2C HIF1A HNF1A ILK ITGB1 ITPR1 KLK7 KRAS LAMA1 LDHA MAML3 MAP2K5 MAP2K6 MAP3K1 MAP3K14 MAP3K3 MECOM MLH1 MLLT6 MYBL2 NACA NCAM1 NCOA3
NEK3 NGF NPM1 NPR1 NR1H2 OBSCN PAX3 PAX5 PDE4DIP PGR PIP4K2B PRKCQ PRKDC RECQL4 ROR2 RPS6KB2 SEMA5B SKIL SLC6A8 STK31 TCL6 TEC TMEM123 TNKS2 TP53BP1
TP63 TRIM33 TRIM36 UNC79 VEGFC ZMYND10
